# Joubert syndrome 1

Organism: Xenopus tropicalis
Source: Alliance of Genome Resources disease annotations
Evidence codes: IEA electronic annotation

A Joubert syndrome that has material basis in homozygous mutation in the INPP5E gene on chromosome 9q34.

Associated genes (6):
- inpp5e (inositol polyphosphate-5-phosphatase E): implicated via orthology, IEA based on INPP5E (Hsa)
- LOC101731958 (phosphatidylinositol polyphosphate 5-phosphatase type IV-like): implicated via orthology, IEA based on INPP5E (Hsa)
- LOC101734556 (phosphatidylinositol polyphosphate 5-phosphatase type IV-like): implicated via orthology, IEA based on INPP5E (Hsa)
- LOC101734627 (phosphatidylinositol polyphosphate 5-phosphatase type IV-like): implicated via orthology, IEA based on INPP5E (Hsa)
- LOC101735025 (phosphatidylinositol polyphosphate 5-phosphatase type IV-like): implicated via orthology, IEA based on INPP5E (Hsa)
- LOC116409534 (phosphatidylinositol polyphosphate 5-phosphatase type IV-like): implicated via orthology, IEA based on INPP5E (Hsa)

Identifier: DOID:0110980
Synonyms: agenesis of cerebellar vermis; cerebellar vermis agenesis; Cerebello-Oculo-Renal Syndrome; Cerebellooculorenal syndrome 1; Cerebelloparenchymal disorder 4; cerebelloparenchymal disorder IV
Parent terms: is a Joubert syndrome; is a cystic kidney disease; is a Eye Abnormalities
